# regulation of transcription-coupled nucleotide-excision repair

Organism: Sus scrofa
Source: Gene Ontology annotations
Aspect: biological process
Evidence codes: IEA electronic annotation

Any process that modulates the frequency, rate, or extent of the nucleotide-excision repair process that carries out preferential repair of DNA lesions on the actively transcribed strand of the DNA duplex. In addition, the transcription-coupled nucleotide-excision repair pathway is required for the recognition and repair of a small subset of lesions that are not recognized by the global genome nucleotide excision repair pathway.

Genes annotated directly (1):
- ERCC8 (ERCC excision repair 8, CSA ubiquitin ligase complex subunit): involved in, IEA

Identifier: GO:0090262
Parent terms: is a regulation of nucleotide-excision repair
Regulates: regulates transcription-coupled nucleotide-excision repair
